Organism: Homo sapiens
Source: GenCC gene-disease validity submissions

Genes (1):
- FANCM (FA complementation group M): strong (autosomal recessive, PanelApp Australia) PMID:25010009 PMID:28837162

Disease: premature ovarian failure 15
Identifier: MONDO:0054862
